Gene set: Venlafaxine
Species: Homo sapiens
Database: Enrichr library MAGMA Drugs and Diseases
Set type: genes mapped to variants associated with a trait
Resource: https://github.com/nybell/drugsets/tree/main/DATA/GENESETS

Genes (15):
- ABCB1 (ATP binding cassette subfamily B member 1)
- BDNF (brain derived neurotrophic factor)
- COMT (catechol-O-methyltransferase)
- CYP2D6 (cytochrome P450 family 2 subfamily D member 6 (gene/pseudogene))
- CYP3A5 (cytochrome P450 family 3 subfamily A member 5)
- FKBP5 (FKBP prolyl isomerase 5)
- GABRA6 (gamma-aminobutyric acid type A receptor subunit alpha6)
- GABRP (gamma-aminobutyric acid type A receptor subunit pi)
- GABRQ (gamma-aminobutyric acid type A receptor subunit theta)
- GRIA3 (glutamate ionotropic receptor AMPA type subunit 3)
- HTR1B (5-hydroxytryptamine receptor 1B)
- HTR2A (5-hydroxytryptamine receptor 2A)
- SLC6A2 (solute carrier family 6 member 2)
- SLC6A4 (solute carrier family 6 member 4)
- TPH2 (tryptophan hydroxylase 2)
